Logopenic progressive aphasia
Homo sapiens, Enrichr library Rare Diseases AutoRIF ARCHS4 Predictions

Set type: genes associated with a disease
Resource: https://amp.pharm.mssm.edu/geneshot/

Genes (200):
CTSZ, FUCA1, CLUH, CDC42BPB, NAGLU, CAPG, DAGLA, PPFIA3, INCENP, LAMP1, PDXK, EPB41L3, ARHGAP35, B4GALNT4, PLCB3, MEGF8, PELP1, AGAP3, PSAP, MTSS2, MAFG, TBC1D9B, SIRPA, DLG4, TMEM51,
HYOU1, ZC3H7B, PI4K2A, AARS1, MGAT1, BAG6, HIRA, TSPAN4, PFKFB3, SUPT6H, LMNB1, FOLR2, NFE2L1, FAM20C, AMDHD2, RAB7B, AP2B1, DIRAS1, IFI30, LARP1, DYNLL2, GANAB, CTSB, NCS1, EIF4G1,
HNRNPM, TAF15, AP3D1, MMP19, HNRNPA2B1, NACC1, KIAA0930, GNL1, EPB41L2, CD81, CHMP4B, HNRNPL, APLP2, HNRNPUL2, LILRB4, CTSL, FBXL19, ATXN7L3, LHFPL2, NUCB1, CALM3, SAFB, PLEKHM2, SEMA6B, TAOK2,
ADGRL1, PTBP1, CREG1, NOP9, NEURL4, SENP3, C1QA, TNPO2, CLCN7, DCTN1, LONP1, C1QC, USP5, ABR, CTB-50L17.10, ACP5, PRRC2A, TRIM28, ARL8A, STAB1, NELFB, RCC2, TMEM63B, SSRP1, CLIP2,
HNRNPU, CARM1, FTL, ACIN1, SPTAN1, MAN2B1, IGSF8, ARHGEF11, NECTIN2, ATRN, PTPA, U2AF2, FSCN1, GM2A, SERBP1, PLD3, FUBP3, FAM168B, ACP2, PPIF, INTS1, DOT1L, BSG, ARHGEF10L, PTMS,
ARF3, CYFIP1, PRKCSH, LGMN, ABCD1, UPF1, PRPF19, YWHAG, VARS1, HNRNPA3, TRIP10, SLCO2B1, SPHK1, NR1H3, CALR, GNB1, SIGLEC1, MLEC, RNASE1, PKD2L1, ICAM1, TTYH3, SMG5, CLPTM1, SDF4,
CD68, KIF1A, KLC2, VAC14, PIP5K1C, MMP9, ZNF768, CD276, PES1, EIF3B, KHSRP, GTF3C1, FCGRT, MINK1, VSIG4, RAB35, PSMD3, GRINA, PDZD4, GLYR1, ILF3, DNAJC5, EPOP, APH1A, ATXN2L,
ABHD12, SREBF2, CHERP, STRN4, LMNB2, CTSD, ASPNAT, INF2, SLC4A2, ATN1, RANGAP1, ABL1, AP1B1, SLC39A7, SLC25A23, CYP27A1, YBX1, SCAF1, CCAR2, LSS, SLC15A3, PHRF1, NCOR2, SRC, ADGRB2
